Organism: Homo sapiens
Source: Alliance of Genome Resources disease annotations
Evidence codes: IEA electronic annotation; IEP expression pattern

Associated genes (7):
- AGER (advanced glycosylation end-product specific receptor): marker via orthology, IEA based on Ager (Rno)
- APP (amyloid beta precursor protein): marker via orthology, IEA based on App (Rno)
- DUSP1 (dual specificity phosphatase 1): marker via orthology, IEA based on Dusp1 (Rno)
- GSK3B (glycogen synthase kinase 3 beta): marker via orthology, IEA based on Gsk3b (Rno)
- IDE (insulin degrading enzyme): marker, IEP PMID:27306699
- NGFR (nerve growth factor receptor): marker via orthology, IEA based on Ngfr (Rno)
- PPARG (peroxisome proliferator activated receptor gamma): marker via orthology, IEA based on Pparg (Rno)

Disease: diabetic encephalopathy
A brain disease that is characterized by functional impairment of cognition, cerebral signal conduction, neurotransmission and synaptic plasticity, and underlying structural pathology associated with diabetes.
Identifier: DOID:0050850
Synonyms: diabetic encephalopathies
Parent terms: is a Diabetes Complications; is a brain disease
